Cell type: Epithelial cell, Ovary
Species: Homo sapiens
Database: CellMarker 2.0
Cell Ontology: CL:0000066
Papers: Immunohistochemical reactivity of a monoclonal antibody prepared against human ovarian carcinoma on normal and pathological female genital tissues. Tumori 1989 (PMID 2481353) | Stanniocalcin 1 promotes metastasis, lipid metabolism and cisplatin chemoresistance via the FOXC2/ITGB7 signaling axis in ovarian cancer. Journal of experimental & clinical cancer research : CR 2022 (PMID 35392966)
Tissue: Ovary
Condition: normal

Marker genes (2):
- EPCAM (epithelial cell adhesion molecule): experiment (PMID 35392966)
- FOLR1 (folate receptor alpha): experiment (PMID 2481353)
